Relations of Homo sapiens ERMAP in curated interaction databases, through Pathway Commons

ERMAP interacts with AKAP11 (IntAct/BioGRID) [PMID 28514442, 33961781]; AP3B1 (IntAct/BioGRID) [PMID 28514442, 33961781]; CDC73 (IntAct/BioGRID) [PMID 28514442]; CFTR (IntAct) [PMID 35156780]; CWC22 (IntAct/BioGRID) [PMID 28514442, 33961781]; DOCK4 (IntAct/BioGRID) [PMID 28514442, 33961781]; ELMO2 (IntAct/BioGRID) [PMID 28514442, 33961781]; EMD (IntAct/BioGRID) [PMID 32296183]; FAM199X (IntAct/BioGRID) [PMID 28514442, 33961781]; G3BP2 (BioGRID) [PMID 33961781]; GEMIN2 (IntAct/BioGRID) [PMID 28514442]; GPC1 (BioGRID) [PMID 33961781]; KRTAP3-3 (IntAct/BioGRID) [PMID 32296183]; LEMD1 (IntAct/BioGRID) [PMID 32296183]; MECOM (IntAct/BioGRID) [PMID 28514442, 33961781]; NADK2 (BioGRID) [PMID 22939629]; NRDC (BioGRID) [PMID 33961781]; PCNA (IntAct) [PMID 26030842]; PRKAR1B (IntAct/BioGRID) [PMID 28514442, 33961781]; SAR1B (BioGRID) [PMID 33961781]; SDC1 (BioGRID) [PMID 33961781]; TMEM14A (IntAct/BioGRID) [PMID 32296183]; UBR4 (IntAct/BioGRID) [PMID 28514442]; USP34 (IntAct/BioGRID) [PMID 28514442, 33961781]; VANGL1 (BioGRID) [PMID 33961781].
ERMAP interacts with VASP (HPRD) [PMID 15469845]; ZC3H18 (IntAct/BioGRID) [PMID 28514442, 33961781].